Organism: Canis lupus familiaris
Source: Gene Ontology annotations
Aspect: biological process
Evidence codes: IBA biological aspect of ancestor; IEA electronic annotation

Genes annotated directly (5):
- DMGDH (dimethylglycine dehydrogenase): involved in, IEA
- BCHE (butyrylcholinesterase): involved in, IBA; IEA
- ALPL (alkaline phosphatase, biomineralization associated): involved in, IEA
- ENPP6 (ectonucleotide pyrophosphatase/phosphodiesterase 6): involved in, IBA; IEA
- ACHE (acetylcholinesterase): involved in, IBA; IEA

GO term: choline metabolic process
The chemical reactions and pathways involving choline (2-hydroxyethyltrimethylammonium), an amino alcohol that occurs widely in living organisms as a constituent of certain types of phospholipids and in the neurotransmitter acetylcholine.
Identifier: GO:0019695
Synonyms: choline metabolism
Parent terms: is a metabolic process
Child terms with annotated genes: choline catabolic process (1)
